Organism: Homo sapiens
Source: MSigDB 2026.2.Hs, GO molecular function

Members (6):
C1QA, C1QB, C1QC, CD22, FCMR, LILRA2

Gene list: GOMF_IGM_BINDING
IgM binding
Exact source: GO:0001791
